microcephaly, seizures, and developmental delay
Homo sapiens, DISEASES (Jensen lab), knowledge channel; confidence from 1 to 5

A developmental and epileptic encephalopathy characterized by microcephaly, infantile onset of seizures and developmental delay that has material basis in homozygous or compound heterozygous mutation in the PNKP gene on chromosome 19q13.

Identifier: DOID:0080457
Synonyms: DEE10; developmental and epileptic encephalopathy 10; early infantile epileptic encephalopathy 10; EIEE10; MCSZ
Parent terms: is a early infantile epileptic encephalopathy; is a autosomal recessive disease; is a developmental and epileptic encephalopathy; is a microcephaly; is a visual epilepsy; is a Developmental Disabilities

Genes annotated directly (1):
- PNKP (polynucleotide kinase 3'-phosphatase): confidence 5, MedlinePlus
